Organism: Homo sapiens
Source: Harmonizome dataset TargetScan Predicted Nonconserved microRNA Targets
Set type: microRNA
Association: target gene-microRNA associations predicted using nonconserved miRNA seed sequences
Measurement: association by computational motif search

Genes (304):
CEP126 ZNF680 RPL36A EPC2 MATCAP2 ATOSA MALT1 SYN2 VIM C12orf71 MYOT REPS2 CFTR TNFRSF8 SPAM1 PRR27 BEND7 ZNF91 LINC02694 DENND2D PCSK6 NDUFV3 ZNF267 LY75 DUSP9
ZNF566 MMUT SLC35C1 IYD TMEM184A GPR161 CHKA PRPF18 TRIM17 MARCHF6 DSCC1 MSRB1 FAM153B CMTM6 PDE11A LENEP ZNF124 GLRB MATN2 GTF3C3 DIO2 HCCS ATP13A3 DMRT2 TSPAN31
CDO1 SGO1 GLS2 DLG1 C1orf52 FMNL3 TRPS1 PEAK1 AKR1C2 DLGAP1 CLEC5A ESM1 RBM45 ZNF425 OGN ZNF547 AGL NABP1 ZSCAN26 SPATA33 GPR85 NID1 RPE THSD7A MSR1
MIS18A NCOA7 ZNF502 TGM4 SPATA6 ELF5 USP25 DERA SOCS4 CCDC88A EML5 SLITRK4 CLCC1 INPP4B DUSP18 METTL3 SYT16 MIER1 PLEKHO2 GDF2 WASHC5 PRKAA2 ANKEF1 GPR12 ANGEL2
CYSTM1 ALDH16A1 TICAM2 MARCHF3 PLEKHB2 TMEM130 AASDHPPT TMED7-TICAM2 ACBD3 RWDD2A ZCCHC14 LSS TSLIG3A NFE2L3 PHF19 ZBTB1 FZD5 CEP89 ZNF83 HECTD2 ANKRD42 FOXD4L6 ZDHHC20 ZFP69B EXOSC9
FRK ZFP42 NDUFA5 FOXD4L3 DRC11 KLC1 SCEL UBE2G1 MED23 FSTL5 VPS45 CDC25A FAM53C FYRD1 PIP4K2A ZNF816-ZNF321P RHOJ PRRG4 TUBGCP3 NUP58 PARP14 ZNF578 ZNF611 MITF VEGFD
ZNF845 ZNF808 FOXA2 ENSA HACD4 WNT2B SPATS2L MRPS18C XK DIDO1 DYNLL1 DNAJC12 TRDMT1 KCNH8 MGME1 LIN54 POLH EPYC MRPS14 DACH1 ARSJ DLD TRIM25 KAT2B ALDH7A1
RWDD4 TCN1 IFIT5 CHST9 LRRC15 CFAP61 CLEC4C SLAIN1 PPP2CB NALF1 FAM151B RDX ADAT2 SPA17 OPRM1 RAD1 RAB18 PCDHB11 TUT7 PANX1 TM2D3 VCF1 JMJD6 CAMK2G ESR2
METAP1D ANTXR2 GIGYF2 ZNF17 UNC13D GARIN6 PSIP1 ZNF230 MRE11 DCHS2 TMEM123 ANKRD34C MYO16 AMPD3 METTL25 KIF11 APLF ITGA1 FECH ATF1 HLF FRMD6 NF1 COX16 RGS5
SYNJ2BP-COX16 SLC35F6 SRPK2 PRRG1 CA2 MARCHF8 CTXN3 DUS4L TRMT9B TSTD2 ZNF561-AS1 NIPAL3 CFLAR SLC28A3 PPP1R3F KCNJ5-AS1 FHL5 ZNF155 DNAJB14 MTNAP1 PGM5 NLRP3 FLG2 DOP1B DYRK1A
GRAMD1C XPNPEP3 C3orf36 SEPHS1 SYT14 KLHL14 USP9Y RUFY3 FNDC3A HOPX SLC18A2 SRGAP2 GYG2 ZNF304 PLD1 C1orf141 BCL2L2 NPFFR2 PAIP2B DTL SMCO1 E2F8 PITPNM1 RRN3 VKORC1L1
CISD1 COL6A6 USO1 TBCA CLVS1 SEMA3A ALG10 MREG BRCA1 AP1S3 XPO5 MAP10 RAP2C DENR CLEC6A GMFB ZNF254 NT5E DDRGK1 ZNF599 DRP2 BACH1 COG6 MSI2 TFG
PABIR2 GIMAP8 KANSL3 FERMT2

Gene list: hsa-miR-1246
microRNA 1246. microRNAs (miRNAs) are short (20-24 nt) non-coding RNAs that are involved in post-transcriptional regulation of gene expression in multicellular organisms by affecting both the stability and translation of mRNAs. miRNAs are transcribed by RNA polymerase II as part of capped and polyadenylated primary transcripts (pri-miRNAs) that can be either protein-coding or non-coding. The primary transcript is cleaved by the Drosha ribonuclease III enzyme to produce an approximately 70-nt stem-loop precursor miRNA (pre-miRNA), which is further cleaved by the cytoplasmic Dicer ribonuclease to generate the mature miRNA and antisense miRNA star (miRNA*) products. The mature miRNA is incorporated into a RNA-induced silencing complex (RISC), which recognizes target mRNAs through imperfect base pairing with the miRNA and most commonly results in translational inhibition or destabilization of the target mRNA. The RefSeq represents the predicted microRNA stem-loop. [provided by RefSeq, Sep 2009] (NCBI Entrez Gene Database, 100302142)
Link: http://www.targetscan.org/cgi-bin/targetscan/vert_70/targetscan.cgi?mirg=hsa-miR-1246
